Disease: Anemia, Hemolytic
Species: Homo sapiens
Database: Comparative Toxicogenomics Database
Identifier: MESH:D000743

Marker or mechanism genes (11):
- COL4A1 (collagen type IV alpha 1 chain): PMID 23225343
- EIF2AK1 (eukaryotic translation initiation factor 2 alpha kinase 1): PMID 25411909
- G6PD (glucose-6-phosphate dehydrogenase): PMID 2502894, 4794122, 8562390
- GCLC (glutamate-cysteine ligase catalytic subunit): PMID 10515893
- GPI (glucose-6-phosphate isomerase): PMID 8822954
- GSR (glutathione-disulfide reductase): PMID 13931269
- HMOX1 (heme oxygenase 1): PMID 9884342
- IFNA2 (interferon alpha 2): PMID 11010742, 15293138, 16633111
- SLC4A1 (solute carrier family 4 member 1 (Diego blood group)): PMID 16227998
- SPTB (spectrin beta, erythrocytic): PMID 9005995
- TPI1 (triosephosphate isomerase 1): PMID 2876430

Therapeutic target genes (2):
- EPO (erythropoietin): PMID 10733367, 16629641, 20446436
- ITPA (inosine triphosphatase): PMID 20547162
